Phenotype: abnormal sperm radial spoke morphology
Species: Mus musculus
Database: Mouse Genome Informatics, Mammalian Phenotype annotations of single-gene genotypes
Description: any structural anomaly of the T-shaped protein complex that links an outer microtubule doublet of the sperm flagellum axoneme with the sheath that surrounds the central pair of microtubules; it is composed of a stalk that attaches to each doublet microtubule and a globular structure (spoke head) that projects toward the central pair of microtubules
Identifier: MP:0031438
Parent terms: is a abnormal sperm axoneme morphology

Genes whose perturbation gives this phenotype (6):
- Cfap206 (cilia and flagella associated protein 206): Cfap206<tm1.2Gos>/Cfap206<tm1.2Gos> PMID:32376681
- Cfap43 (cilia and flagella associated protein 43): Cfap43<em1Pfr>/Cfap43<em1Pfr> PMID:29449551
- Cfap61 (cilia and flagella associated protein 61): Cfap61<em1Mngx>/Cfap61<em1Mngx> PMID:34792097
- Cfap65 (cilia and flagella associated protein 65): Cfap65<em1Yqt>/Cfap65<em1Yqt> PMID:34231842
- Drc1 (dynein regulatory complex subunit 1): Drc1<em2Mngx>/Drc1<em2Mngx> PMID:34169321; Drc1<em3Mngx>/Drc1<em3Mngx> PMID:34169321
- Lrrc23 (leucine rich repeat containing 23): Lrrc23<em1Mngx>/Lrrc23<em1Mngx> PMID:34585727; Lrrc23<em2Mngx>/Lrrc23<em2Mngx> PMID:34585727
